Organism: Homo sapiens
Source: Enrichr library DisGeNET
Set type: genes associated with a disease
Resource: https://www.disgenet.org

Genes (51):
- SST (somatostatin)
- FADS1 (fatty acid desaturase 1)
- CCL5 (C-C motif chemokine ligand 5)
- GIMAP4 (GTPase, IMAP family member 4)
- GSTP1 (glutathione S-transferase pi 1)
- GRHL3 (grainyhead like transcription factor 3)
- NPSR1 (neuropeptide S receptor 1)
- TGFB1 (transforming growth factor beta 1)
- HLA-B (major histocompatibility complex, class I, B)
- CXCR2 (C-X-C motif chemokine receptor 2)
- IFNA1 (interferon alpha 1)
- TLR4 (toll like receptor 4)
- TNF (tumor necrosis factor)
- RBM45 (RNA binding motif protein 45)
- PTGDR2 (prostaglandin D2 receptor 2)
- FCER1A (Fc epsilon receptor Ia)
- ICOS (inducible T cell costimulator)
- IL4R (interleukin 4 receptor)
- IL10 (interleukin 10)
- MS4A2 (membrane spanning 4-domains A2)
- MTHFR (methylenetetrahydrofolate reductase)
- NAT1 (N-acetyltransferase 1)
- TAC1 (tachykinin precursor 1)
- HPGDS (hematopoietic prostaglandin D synthase)
- C5 (complement C5)
- LINC01193 (long independently transcribed non-coding RNA 1193)
- CAPN14 (calpain 14)
- HYAL1 (hyaluronidase 1)
- CD14 (CD14 molecule)
- HLA-DRB1 (major histocompatibility complex, class II, DR beta 1)
- IL5 (interleukin 5)
- IL33 (interleukin 33)
- IFNA13 (interferon alpha 13)
- RNASE3 (ribonuclease A family member 3)
- IL4 (interleukin 4)
- IL15 (interleukin 15)
- C5AR1 (complement C5a receptor 1)
- GATA3 (GATA binding protein 3)
- GIMAP5 (GTPase, IMAP family member 5)
- IL13 (interleukin 13)
- C3AR1 (complement C3a receptor 1)
- FTH1 (ferritin heavy chain 1)
- LBR (lamin B receptor)
- ADRB2 (adrenoceptor beta 2)
- VIP (vasoactive intestinal peptide)
- TLR6 (toll like receptor 6)
- FADS2 (fatty acid desaturase 2)
- TSLP (thymic stromal lymphopoietin)
- ITGB3 (integrin subunit beta 3)
- STAT3 (signal transducer and activator of transcription 3)
- FLG (filaggrin)

Gene list: Allergic sensitization
